C2BBe1
Homo sapiens, Enrichr library DepMap WG CRISPR Screens Broad CellLines 2019

Set type: genes whose CRISPR knockout reduces the fitness of a cancer cell line
Resource: https://depmap.org/

Genes (311):
GID4, ATXN7L3, GATAD2A, IQGAP3, NAGLU, ACACA, CRK, TEFM, ICMT, BRD8, EGFR, H2BC15, WRAP53, HEATR6, NBPF15, NUP58, FBXO11, CYFIP1, TTC7A, SMARCA4, SSB, CTBP2, SLC4A5, KCTD10, PAXIP1,
TRIR, RSAD1, TRIM49C, H2BC10, CORO1C, RBM4B, KLHDC8A, MGAT1, VPS45, CCDC144NL, UBE2J2, GTF2H2, ARF6, TBC1D28, OR2A1, SREBF1, CACNA1G, ASS1, RPUSD3, PFDN4, WHAMM, TUBA4A, PTAR1, MZF1, CHTOP,
TBKBP1, RHPN2, OVCA2, NIPBL, GTF3C3, ZNF658, RBM27, NSRP1, GOLGA8M, CYP4F11, ELP4, PSAT1, TBC1D29P, TMA7, MED31, TSLIG1, CWC25, CCL27, SPTSSA, TIPRL, SV2A, STX4, EPC1, AGO1, ELOF1,
KLF7, MPRIP, PUM1, SKAP1, PLAGL2, FLII, INS, COXFA4, UBE2O, USE1, ARID3A, LCN10, HYI, WDTC1, TUBD1, IER3IP1, ISCA1, AKR7A3, MYO18A, ACLY, SCNM1, TPM2, ABHD17A, ASNS, DNAJB11,
OSBPL7, ZFR, BAK1, VPS39, PRKCZ, JUP, HS6ST1, DPPA2, MLX, ITGB5, GOLGA8R, TEAD4, WDR53, CAMLG, TSACC, UBE2C, PI4KB, SHC1, MAPRE1, XPOT, KIF18B, CCDC144A, TRUB2, TMEM41B, WDR48,
PRSS50, DNM1, ITGAV, PARD6B, NT5C3B, MMACHC, RFX5, TRIP13, TBL1XR1, POTEI, POLR1G, NPL, GOLGA8N, CEBPA, PRPF39, PFAS, CLK2, ASB6, LRRC75A, SPINT2, DNMT1, ARF1, SLC25A1, CTNNA1, DNAJA1,
SLC25A28, CYB5B, TMEM97, CIT, PRKCI, WBP1L, TEAD3, HERC2, ABCC3, NXT1, SEPHS1, UPF3A, GOLGA6L6, FAM219A, MTRNR2L1, PRKAR2A, DPH2, MSL1, WASF2, PEX11B, MINDY1, C17orf75, GABPB1, DARS2, TAPT1,
RBM5, PRCC, DHX29, ANKHD1, PPIAL4D, KIF20A, GPR179, MINDY2, ATP5MC1, ERBB2, MZT2A, OBP2A, CTDNEP1, UMPS, C17orf58, HNRNPCL1, DPH5, SNRPB2, SOS1, AMBRA1, LCE1E, UBE2S, TRIT1, BPTF, PXN,
NME2, FAM186A, CYB5R4, CARM1, EIF5AL1, DNAH2, EP300, SSR2, RNF123, NSUN4, ATP5PB, UTP6, H2AC18, SUCO, AAAS, SEPTIN2, B3GNT4, RPRD2, UBE2Z, FDFT1, FASN, RNF145, VPS72, STRA13, EEF1E1,
CTNNB1, RAB10, CCZ1B, KMT2D, VPS26A, RPS26, PAGR1, ARHGEF7, SLC35G6, PPP6R3, ABCB10, TSC22D2, PIGO, CCDC137, SAMD4B, TEPSIN, RBM4, DDX17, ASH2L, TESK1, IPO5, TMEM167A, YIPF5, PIGH, ENSA,
C19orf25, DCAF6, VOPP1, IFNLR1, TTLL6, CLUH, MAD2L1BP, SCRN2, BBLN, ARF3, SMARCA5, GET4, FMO1, ADNP, PIP5K1A, PAICS, UFSP2, SQLE, KDELR1, CENPF, NSD1, RFFL, ST13, OGFR, OR1E2,
RALGPS1, CTC1, POLE3, RPL13A, RPL26L1, TVP23C, TRNAU1AP, EAF1, TREML2, KIF2C, KBTBD2, ATP6V0A1, RFK, TMEM201, PITRM1, KDSR, IRF2BP2, KRAS, COA6, BRAT1, SMCR8, DPH1, XYLT2, PEF1, KHSRP,
MBTD1, GOLGA6L10, NMNAT1, ILK, TMED10, ARHGAP11B, SLC39A10, RAB11A, LSM10, NIPA2, KRT17
